Organism: Homo sapiens
Source: Human Phenotype Ontology gene annotations

Genes with this phenotype in their diseases (2):
- POMP (proteasome maturation protein): proteasome-associated autoinflammatory syndrome 2 (OMIM:618048, 2/2)
- TRAF3 (TNF receptor associated factor 3): immunodeficiency 132B (OMIM:621096, 1/9)

Phenotype: Anti-beta-2-Glycoprotein I IgG antibody positivity
Presence of IgG antibodies against beta 2 glycoprotein I in the circulation. Beta-2 glycoprotein I (beta2GPI) is the principal target of autoantibodies in the antiphospholipid syndrome.
Identifier: HP:0034156
Synonyms: Anti-beta2GPI IgG antibody positivity
Parent terms: is a Anti-beta 2 glycoprotein I antibody positivity
